microRNA: gga-miR-451
Species: Gallus gallus
Database: miRDB v6.0
Method: targets predicted by MirTarget, scored from 50 to 100; a score above 80 is most likely real

Predicted targets, score 80 to 90 (2):
- SLC9A9 (solute carrier family 9 member A9)
- SYNE2 (spectrin repeat containing nuclear envelope protein 2)

Predicted targets, score 90 to 100 (1):
- CEP55 (centrosomal protein 55)

Transcript models since retired from RefSeq, score 80 or more (2):
- XM_015287887
- XM_015288854
